Organism: Escherichia coli K-12 MG1655
Source: iModulonDB, dataset modulome
Method: independent component analysis of an RNA expression compendium
Expression variance explained: 1.83%

Member genes:
- insI-1 (b0256): IS30 transposase [Replication, recombination and repair]
- insE-1 (b0298): IS3 element protein InsE [Replication, recombination and repair]
- insF-1 (b0299): IS3 element protein InsF [Replication, recombination and repair]
- insC-1 (b0360): IS2 element protein InsA [Replication, recombination and repair]
- insD-1 (b0361): IS2 element protein [Replication, recombination and repair]
- insE-3 (b0540): DLP12 prophage; IS3 element protein InsE [Replication, recombination and repair]
- insF-3 (b0541): DLP12 prophage; IS3 element protein InsF [Replication, recombination and repair]
- insB-4 (b0988): IS1 protein InsB [Replication, recombination and repair]
- insH-4 (b1331): IS5 transposase and trans-activator [Replication, recombination and repair]
- tfaR (b1373): Rac prophage; putative tail fiber assembly protein TfaR [Function unknown]
- ynaE (b1375): Rac prophage; uncharacterized protein YnaE [Transcription]
- insI-2 (b1404): IS30 transposase [Replication, recombination and repair]
- ydfK (b1544): Qin prophage; cold shock protein YdfK [Transcription]
- pinQ (b1545): Qin prophage; putative site-specific recombinase [Replication, recombination and repair]
- insD-7 (b1578): Qin prophage; putative transposase [Replication, recombination and repair]
- insE-5 (b2088): IS3 element protein InsE [Replication, recombination and repair]
- insF-5 (b2089): IS3 element protein InsF [Replication, recombination and repair]
- insH-9 (b2982): IS5 transposase and trans-activator [Replication, recombination and repair]
- insC-5 (b3044): IS2 insertion element repressor InsA [Replication, recombination and repair]
- insD-5 (b3045): IS2 insertion element protein InsB [Replication, recombination and repair]
- insA-6 (b3444): IS1 protein InsA [Replication, recombination and repair]
- insB-6 (b3445): IS1 protein InsB [Replication, recombination and repair]
- tufB (b3980): translation elongation factor Tu 2 [Translation, ribosomal structure and biogenesis]
- yzfA (b4223): putative YjfA
- insC-6 (b4272): KpLE2 phage-like element; IS2 insertion element repressor InsA [Replication, recombination and repair]
- insD-6 (b4273): KpLE2 phage-like element; IS2 insertion element protein InsB [Replication, recombination and repair]
- insA-4 (b4516): IS1 protein InsA [Replication, recombination and repair]
- insH21 (b4711): IS5 transposase and trans-activator [Replication, recombination and repair]

iModulon: Single Reads iModulon
Function: Unknown
Category: Unknown
